myofibrillar myopathy 7
Drosophila melanogaster, Alliance of Genome Resources disease annotations

A myofibrillar myopathy that has material basis in homozygous mutation in the KY gene on chromosome 3q22.

Identifier: DOID:0080098
Synonyms: KY-RELATED CONDITION; MFM7
Parent terms: is a autosomal recessive disease; is a myofibrillar myopathy; is a Muscle Hypertonia
Evidence codes: IEA electronic annotation

Associated genes (1):
- Hil (Hillarin): implicated via orthology, IEA based on KY (Hsa)
